microRNA set: phagosome-lysosome fusion (GO:0090385)
Species: Mus musculus
Database: miEAA, GO Annotations indirect mature

microRNAs (11):
- mmu-miR-340-5p
- mmu-miR-709
- mmu-miR-770-3p
- mmu-miR-298-5p
- mmu-miR-181a-5p
- mmu-miR-299a-3p
- mmu-miR-327
- mmu-miR-124-3p
- mmu-miR-411-5p
- mmu-miR-9-5p
- mmu-miR-15a-5p
